Gene set: GOMF_HYDROLASE_ACTIVITY_ACTING_ON_CARBON_NITROGEN_BUT_NOT_PEPTIDE_BONDS_IN_LINEAR_AMIDINES
Species: Mus musculus
Database: MSigDB 2026.2.Mm, GO molecular function
Description: hydrolase activity, acting on carbon-nitrogen (but not peptide) bonds, in linear amidines
Exact source: GO:0016813

Members (9):
Agmat Allc Arg1 Arg2 Ddah1 Padi1 Padi2 Padi3 Padi4
